Organism: Homo sapiens
Source: GeneSigDB
Tissue: Bone Marrow
Study organism: Human
Platform: affy_HG-U95Av2
Source paper: PMID 12791645, Table41

Genes (45):
ACP5, ACTA2, AMPH, ARHGEF2, CCN2, CD81, CD86, CEACAM1, COL1A2, COL6A3, CX3CR1, CYBB, DUSP1, DUSP4, DUSP6, ETV1, FOS, FSCN1, GJA1, IGFBP3, IGFBP7, IGHM, IL6, IQSEC1, MCC,
NCF1, NR4A2, NRAS, NUPR1, PLEC, POSTN, PRKACA, RASGRP2, RNASE6, RPS4Y1, SPARC, SULF1, SV2B, TBC1D9, TGFBI, TMSB4X, TPM1, TPM2, TRIM25, ZER1

Signature: BoneMarrow_Croonquist03_49genes
Table 4.Top 50 of 157 most differentially expressed genes in a comparison of N-ras-activating mutation and stroma response GEF indicates guanine exchange factor.
